Organism: Mus musculus
Source: miEAA, GO Annotations indirect mature

microRNAs (106):
- mmu-miR-541-5p
- mmu-miR-15a-5p
- mmu-miR-703
- mmu-miR-1933-3p
- mmu-miR-301b-3p
- mmu-miR-302c-3p
- mmu-miR-129-5p
- mmu-miR-375-3p
- mmu-miR-466f-3p
- mmu-miR-9-5p
- mmu-miR-3067-5p
- mmu-miR-546
- mmu-miR-1981-5p
- mmu-miR-669n
- mmu-miR-675-3p
- mmu-miR-5104
- mmu-miR-1960
- mmu-miR-129-1-3p
- mmu-miR-362-3p
- mmu-miR-1298-5p
- mmu-miR-669f-3p
- mmu-miR-3085-3p
- mmu-miR-297a-5p
- mmu-miR-7b-5p
- mmu-miR-105
- mmu-miR-149-5p
- mmu-miR-330-5p
- mmu-miR-1194
- mmu-miR-434-3p
- mmu-miR-126a-5p
- mmu-miR-3102-5p
- mmu-miR-873a-5p
- mmu-miR-466i-3p
- mmu-miR-3102-3p
- mmu-miR-758-3p
- mmu-miR-124-3p
- mmu-miR-129-2-3p
- mmu-miR-5101
- mmu-miR-665-3p
- mmu-miR-218-5p
- mmu-miR-181b-5p
- mmu-miR-150-5p
- mmu-miR-190a-5p
- mmu-let-7b-5p
- mmu-miR-302d-3p
- mmu-miR-26a-5p
- mmu-miR-212-3p
- mmu-miR-27a-5p
- mmu-miR-302b-3p
- mmu-miR-362-5p
- mmu-miR-466o-3p
- mmu-miR-3110-5p
- mmu-miR-1896
- mmu-miR-692
- mmu-miR-295-3p
- mmu-miR-384-3p
- mmu-miR-132-3p
- mmu-miR-664-3p
- mmu-miR-706
- mmu-miR-3089-5p
- mmu-miR-340-5p
- mmu-miR-19b-3p
- mmu-miR-346-5p
- mmu-miR-10b-5p
- mmu-miR-467f
- mmu-miR-223-3p
- mmu-miR-29b-3p
- mmu-miR-329-3p
- mmu-miR-324-3p
- mmu-miR-5127
- mmu-miR-1954
- mmu-miR-326-3p
- mmu-miR-466m-3p
- mmu-miR-452-3p
- mmu-miR-136-5p
- mmu-miR-1195
- mmu-miR-297b-5p
- mmu-miR-10a-5p
- mmu-miR-350-3p
- mmu-miR-425-5p
- mmu-miR-342-3p
- mmu-miR-466q
- mmu-miR-3097-3p
- mmu-miR-181a-5p
- mmu-miR-34b-5p
- mmu-miR-5125
- mmu-miR-1964-5p
- mmu-miR-294-3p
- mmu-miR-24-3p
- mmu-miR-291a-3p
- mmu-miR-1971
- mmu-miR-203-3p
- mmu-miR-297c-5p
- mmu-miR-339-5p
- mmu-miR-1894-5p
- mmu-miR-23a-3p
- mmu-miR-5119
- mmu-miR-17-5p
- mmu-miR-3106-5p
- mmu-miR-30e-5p
- mmu-miR-590-3p
- mmu-miR-717
- mmu-miR-677-5p
- mmu-miR-302a-3p
- mmu-miR-3064-5p
- mmu-miR-1199-5p

microRNA set: protein deubiquitination (GO:0016579)
